Rods & Rings (subcellular location)
Homo sapiens, Human Protein Atlas

Genes (19):
- ADCY7 (adenylate cyclase 7)
- AGPAT1 (1-acylglycerol-3-phosphate O-acyltransferase 1)
- ART4 (ADP-ribosyltransferase 4 (inactive) (Dombrock blood group))
- ENSG00000290315
- GLYCTK (glycerate kinase)
- GNB5 (G protein subunit beta 5)
- HLA-DQB1 (major histocompatibility complex, class II, DQ beta 1)
- IMPDH1 (inosine monophosphate dehydrogenase 1)
- IMPDH2 (inosine monophosphate dehydrogenase 2)
- ISL2 (ISL LIM homeobox 2)
- ITGB2 (integrin subunit beta 2)
- LIN28A (lin-28 RNA binding posttranscriptional regulator A)
- SARAF (store-operated calcium entry associated regulatory factor)
- SCARB1 (scavenger receptor class B member 1)
- SCRIB (scribble planar cell polarity protein)
- STK3 (serine/threonine kinase 3)
- UBE3D (ubiquitin protein ligase E3D)
- ZNF211 (zinc finger protein 211)
- ZNF266 (zinc finger protein 266)
